Phenotype: decreased rate of microtubule catastrophe involved in meitotic centromere clustering during meiotic prophase I
Species: Schizosaccharomyces pombe
Database: PomBase single-locus phenotype annotations
Description: A cellular process in which catastrophe rate (i.e. the frequency of transition from pause or growth to shrinkage) of microtubules is lower than normal as part of centromere clustering during meiotic prophase I.
Identifier: FYPO:0009057
Parent terms: is a decreased microtubule depolymerisation involved in meitotic centromere clustering during meiotic prophase I

Genes whose perturbation gives this phenotype (2):
- dis1 (TOG/XMAP215 microtubule plus end tracking polymerase Dis1): dis1delta (deletion, microscopy) PMID:36435910; alp14TOG-dis1C (fusion_or_chimera, Not assayed or wild type, microscopy) PMID:36435910
- ndc80 (protein Ndc80): ndc80-21 (amino_acid_mutation, Not assayed or wild type, microscopy) PMID:36435910
